Gene set: Thymic hyperplasia
Species: Homo sapiens
Database: Enrichr library Rare Diseases AutoRIF Gene Lists
Set type: genes associated with a disease
Resource: https://amp.pharm.mssm.edu/geneshot/

Genes (134):
CD80, CDKN2A, CXCL1, HLA-B, HLA-DRB1, CD274, RET, TLR4, CCR2, CD40, NF1, HLA-DRB3, CD1A, TSLP, CD44, TTN, CASP3, BGN, CCL21, NODAL, CD14, RAG2, HLA-DQA1, CXCL12, HLA-C,
PTPN22, BAX, CDK2, VIP, HP, RYR1, PIM1, COIL, SRI, CD83, MNT, PTH, TNF, CD28, SMAD2, POMC, CCND3, MAK, DR1, RYR2, CHRNA1, TGFB1, CD68, CTLA4, EGFR,
PDCD1, NOTCH3, MTOR, NQO2, MYC, CXCR5, TSHR, NGF, MAL, STAT6, IL17C, HMGB1, MKI67, PRL, MUSK, TLR3, ANG, CAST, HLA-DQB1, NOTCH1, IL2, C3, ITCH, ADRB2, BCL2L1,
FAS, TEF, OMG, FOS, F2, RHO, PTEN, CD22, CXCL13, CCL20, CD86, RAG1, ARG1, HLA-A, CCL17, CD99, GAN, REL, KRT5, CD5, LCK, CDKN1B, IL13, GHRH, CD19,
NQO1, AHR, CD4, CCR4, PTH2, POLE, CYP1A1, CYP1A2, CD34, RELB, CCL2, TG, LRP4, APCS, ICAM1, TEC, RYR3, EGF, CD2, CRH, CD27, CD79A, PCNA, RELA, KIT,
KL, CCND2, IL33, REN, KRT1, STH, CEACAM5, MEN1, FOXP3
